# GO0008250 oligosaccharyltransferase complex

Organism: Homo sapiens
Source: miEAA, miRWalk GO mature

microRNAs (29):
hsa-miR-15b-5p hsa-miR-26b-5p hsa-miR-23b-3p hsa-miR-23a-3p hsa-let-7i-5p hsa-let-7e hsa-miR-30a-5p hsa-miR-25-3p hsa-miR-30d-5p hsa-miR-324-5p hsa-miR-103a-3p hsa-miR-128-3p hsa-miR-615-3p hsa-miR-30c-5p hsa-miR-124-3p hsa-miR-16-5p hsa-miR-375-3p hsa-let-7a-5p hsa-miR-484 hsa-let-7g hsa-let-7e-5p hsa-let-7d hsa-miR-10a-5p hsa-miR-1229-3p hsa-miR-10b-5p
hsa-miR-324-3p hsa-miR-328-3p hsa-let-7i hsa-miR-192-5p
